# PSMB8

Organism: Homo sapiens
Source: Harmonizome dataset NURSA Protein-Protein Interactions
Set type: interacting protein
Association: protein-protein associations by co-occurrence of proteins in complexes recovered using IP-MS
Measurement: protein complex by immuno-precipitation followed by mass spectrometry

proteasome (prosome, macropain) subunit, beta type, 8. The proteasome is a multicatalytic proteinase complex with a highly ordered ring-shaped 20S core structure. The core structure is composed of 4 rings of 28 non-identical subunits; 2 rings are composed of 7 alpha subunits and 2 rings are composed of 7 beta subunits. Proteasomes are distributed throughout eukaryotic cells at a high concentration and cleave peptides in an ATP/ubiquitin-dependent process in a non-lysosomal pathway. An essential function of a modified proteasome, the immunoproteasome, is the processing of class I MHC peptides. This gene encodes a member of the proteasome B-type family, also known as the T1B family, that is a 20S core beta subunit. This gene is located in the class II region of the MHC (major histocompatibility complex). Expression of this gene is induced by gamma interferon and this gene product replaces catalytic subunit 3 (proteasome beta 5 subunit) in the immunoproteasome. Proteolytic processing is required to generate a mature subunit. Two alternative transcripts encoding two isoforms have been identified; both isoforms are processed to yield the same mature subunit. [provided by RefSeq, Jul 2008] (NCBI Entrez Gene Database, 5696)

Genes (2):
NFYA, CBR1

Link: http://www.ncbi.nlm.nih.gov/gene/5696
